Organism: Drosophila melanogaster
Source: Gene Ontology annotations
Aspect: cellular component
Evidence codes: IEA electronic annotation; ISS sequence or structural similarity; NAS non-traceable author statement

Genes annotated directly (1):
- snRNA:U6atac: part of, NAS PMID:11864616; IEA; ISS PMID:10908584

GO term: U6atac snRNP
A ribonucleoprotein complex that contains small nuclear RNA U6atac, the Lsm2-8 heptameric ring complex, as well as several proteins that are unique to the U6atac snRNP, most of which remain associated with the U6atac snRNA both while the U6atac snRNP is free or assembled into the U4atac/U6atac snRNP or into a series of spliceosomal complexes.
Identifier: GO:0005691
Synonyms: snRNP U6atac
Parent terms: is a spliceosomal snRNP complex
